Gene set: Right atrium familial dilatation
Species: Homo sapiens
Database: Enrichr library Rare Diseases AutoRIF Gene Lists
Set type: genes associated with a disease
Resource: https://amp.pharm.mssm.edu/geneshot/

Genes (10):
- ACE (angiotensin I converting enzyme)
- AGTR2 (angiotensin II receptor type 2)
- ATF3 (activating transcription factor 3)
- ATR (ATR checkpoint kinase)
- EGF (epidermal growth factor)
- EGFR (epidermal growth factor receptor)
- NPPA (natriuretic peptide A)
- PAH (phenylalanine hydroxylase)
- TCF3 (transcription factor 3)
- TTR (transthyretin)
